# NEDD8 activating enzyme activity

Organism: Dictyostelium discoideum
Source: Gene Ontology annotations
Aspect: molecular function
Evidence codes: IBA biological aspect of ancestor; IEA electronic annotation; ISS sequence or structural similarity

Catalysis of the initiation of the NEDD8 (RUB1) conjugation cascade.

Genes annotated directly (2):
- nae1 (NEDD8-activating enzyme E1 regulatory subunit): enables, IEA; ISS; IBA
- ube1c (NEDD8-activating enzyme E1 catalytic subunit): enables, IEA; ISS; IBA

Identifier: GO:0019781
Synonyms: RUB1 activating enzyme activity
Parent terms: is a ubiquitin-like modifier activating enzyme activity
